Golgi trans cisterna
Xenopus tropicalis, Gene Ontology annotations

The Golgi cisterna farthest from the endoplasmic reticulum; the final processing compartment through which proteins pass before exiting the Golgi apparatus; the compartment in which N-linked protein glycosylation is completed.

Identifier: GO:0000138
Parent terms: is a Golgi cisterna
Aspect: cellular component
Evidence codes: IBA biological aspect of ancestor; ISS sequence or structural similarity

Genes annotated directly (2):
- hid1 (HID1 domain containing): is active in, IBA
- yipf6 (Yip1 domain family member 6): located in, ISS
